Organism: Homo sapiens
Source: ChEA3 tissue library, innate immunity
Content: genes co-expressed with the factor in samples of this tissue

Co-expressed genes (300):
RP11-113A11.1, ZBED8L, ZNF300P1, ATP6V0CP3, AC114812.9, RP11-712B9.5, UNGP3, RP11-162I7.2, RP11-115M14.1, ACNATP, BRI3P1, BUD13P1, CH17-39B16.5, RP11-78F17.3, RP11-320P11.1, IGHV1-18, RP11-662B19.1, OR5C1, CTD-2290P7.1, RP11-1H15.1, SPDYE17, EIF4BP5, SLC38A8, RP11-252A24.8, RP11-68I18.2,
RP11-294C11.5, MED28P7, TRIM80P, TAS2R50, RP11-362I1.2, AL022578.1, ZNF415P1, RP11-732A19.1, AC096921.2, RP11-727A23.8, DEFB108B, UBA52P6, HMGN2P19, RP11-388G3.1, RP11-335F8.2, AC004980.10, CCDC33, IGLV2-14, RP11-754I20.3, CTD-2158P22.1, AC017035.2, MSMP, ADH7, LMO7DN, RPS3P7,
ZNF98, RPL21P129, HNRNPA3P7, GOLGA8G, RPL36AP26, GOLGA8F, RP13-488H8.1, HMGN2P20, RPSAP21, CTD-2102P23.1, SLC13A4, LGALS9DP, CICP7, TOMM20P4, RP11-429P3.2, OR10V3P, IGHV5-78, MRPS18AP1, CSNK1G2P1, GTF2IP14, RP11-7G12.1, OSCP1, PPIAL4C, PRRG2, AC011933.2,
ALKAL2, RPS3AP39, CCT7P1, RP11-266K4.1, RPSAP39, ST13P4, AZGP1, UGT2B4, SLC25A1P5, RP11-638I8.1, AC073465.3, AC016142.1, AC104981.1, AL133335.1, SMPD4P1, RP11-218F4.2, CLCN3P1, SLC25A24P1, FXYD7, HNRNPA3P15, CH17-39B16.1, RP11-796G6.1, CPLX4, PRR5-ARHGAP8, RP11-183G22.1,
FAM90A2P, AC096582.9, IGHV1-69, ABCB4, RP11-98J23.2, SNX29P2, RP11-193E15.4, IGLL5, BOLA2P2, RPSAP54, RP11-536C10.12, RPS18P6, KLHL14, CNGA3, EDC3, RPS10P16, C14orf93, RAD51L3-RFFL, RP11-389O22.5, ARIH2OS, ST13P6, SNTG2, CTC-308K20.3, RP11-592N21.1, BMS1P22,
AC016582.2, TRPC3, YTHDF2P1, RAD18, PSAPL1, AL137860.1, NEIL1, RPS26P3, RP1-278E11.3, CDX2, SUMO1P4, RP4-612B18.1, USP44, CDC42P1, SLC39A4, ZSWIM9, PCSK4, C1orf74, SPIN2A, MTERF3, RP11-407P2.1, RIPK3, AC109829.2, RRP9, PATL2,
AC015922.5, SH3GL1P1, RP11-146N23.1, RPL7P9, DNAI2, RPL7AP4, ACSM6, RP11-122G18.7, ZNF701, IGLC1, RPL3P1, SCRN2, AC002398.9, SLC25A22, RP11-763B22.3, RPS26P4, NDUFAF7, CXCR5, ST13P19, DNAAF6, ZNF385B, UBOX5, AKNAD1, ZG16, FBLN7,
RPL7P1, ACTR5, FRMD8, CCDC51, ARHGAP24, DPY19L2P3, PLA2G6, FANCG, RPL23AP57, ANKRD7, RPS4XP13, RPS6P25, RP11-477G18.1, CYP2B7P, ODAD2, FBH1, CASTOR1, SNAP47, CENPQ, LPAR5, PYM1, FGF10, PGF, EMC8, RPSAP12,
UIMC1, NBPF2P, KIF19, GGNBP1, CTC-559E9.6, LCMT1, S1PR4, NPM1P24, RP3-340H11.2, NANOGNB, UPK1A, RP11-65E22.2, RP11-260N14.1, SMPD2, MYO18A, RP11-271K11.5, RPL7P6, CTC-484M2.1, RPSAP4, RORC, MAPKBP1, PRELID2, WARS2, GLYCTK, RPL23AP53,
WDR24, ZNF687, MISP, PCSK1, RP11-242D8.2, C10orf95, C1QTNF2, NSUN5, MCEE, RP1-89D4.1, RP11-118H4.1, PAX5, PECR, IGFL2, CLDN10, RP11-759F5.1, ROR1, GFM2, TRMO, EEF1A1P42, GCSAM, ITGB3BP, OR7A5, RPL12P8, ALKBH1,
TEKT4, HSPA8P11, RP1-217P22.2, ADGRF5P1, FOXD2, ELL3, RP11-646D13.1, ZNF883, AC005251.3, IGLV2-23, ASIC4, BARX2, ERP27, EPHX4, RP11-134G8.6, CCDC61, SEMA4D, SRPK3, IL23R, EEF1B2P6, EDA, VENTXP4, RP4-756H11.5, ANGPTL1, MTMR14,
WI2-89927D4.1, SLC7A13, ACKR2, AC066615.1, SLC38A3, ARHGAP42P4, QNG1, GPHRA, ZNF274, TAPBPL, USP9YP4, C1orf141, ZNF350, AP000281.1, KRT17P7, DCLRE1C, RP11-244J10.1, UQCC6, CYP21A2, RP11-266L9.1, RPS16P5, SLC6A4, SH3BGR, SEC31B, POPDC2

Transcription factor: NRL (neural retina leucine zipper)
